# MCM complex binding

Organism: Schizosaccharomyces pombe
Source: Gene Ontology annotations
Aspect: molecular function
Evidence codes: IPI physical interaction

Binding to an MCM complex.

Genes annotated directly (1):
- cdc23 (MCM-associated protein Mcm10): enables, IPI with mcm4 PMID:12604790

Identifier: GO:1904931
Synonyms: mini-chromosome maintenance complex binding
Parent terms: is a protein-containing complex binding
